# HHEX (hematopoietically expressed homeobox)

Organism: Homo sapiens
Source: ChEA3 tissue library, lymphatic
Content: genes co-expressed with the factor in samples of this tissue

Co-expressed genes (300):
LYL1, CORO1B, EGFL7, INKA1, CIMAP1D, SNX3, MYCT1, C1orf115, RP9P, CCDC50, TMEM255B, SNX2, CLEC14A, HOXA2, TIPE1, MARCKS, BCAR1, SOX18, PKIG, CLMB, PLA2G4C, CCDC106, SH3GL1, TSPAN3, ZDHHC14,
ADGRL4, ALDH16A1, KIF17, ROBO4, GNG11, PEAR1, FAM43A, TLE1, EPN1, GRAP, DRAM2, SIRPA, TDRD10, STK25, UBE2J1, MAP3K11, HYI, VIP, ZNF787, RABEP2, CD1D, CPNE2, VAV2, AP1S2, EHD2,
SYNPO, PALM2AKAP2, TMEM44, INF2, PAOX, UNC93B1, UBE2J2, S100A16, C19orf18, RP11-386I14.2, GRK5, PDGFB, PCDHGA11, CLCN4, EDN1, LY96, GIPC2, NPAS1, GNAI2, C8orf58, HSPA12B, PARVB, PODXL, GS1-304P7.1, NYAP1,
CACNG6, TMT1A, PDLIM1, EXD3, FEZ2, FAM219A, RP13-122B23.9, ECSCR, KIF1C, PLK2, CDH5, SEMA6B, VAT1, SYPL1, CAV2, COL13A1, RP4-575N6.2, MT-ND6, DKK1, FLI1, IGSF23, NSMCE4A, NR2F2, RAI14, DBNDD1,
RHOJ, AC009336.19, MT-ND3, PCGF2, KCTD8, LY86, TGFBR2, DOCK6, WNK4, SLC38A11, CR2, CLDN11, TBX1, KRT222, TLR10, TMEM233, LRRC71, TIPE3, ARHGAP17, SMAGP, PURG, HOXB8, PEA15, TBC1D27P, CTB-50L17.10,
ADAMTSL1, EBNA1BP2, ENKUR, ME3, BMP4, DDAH2, NGF, NHERF2, CTD-2135J3.4, ARAP3, PRSS23, BRI3, PLS3, CTSZ, TM4SF1, ESAM, CFAP57, MAPK11, PIERCE2, FRMD4A, RP4-798A17.5, BOK, N4BP3, AC245015.1, CABCOCO1,
IL7, TCF15, RP11-798K23.5, KANK3, SMCO3, HES2, HOXD8, HOMER3, UBXN6, MMP17, ERG, EPHB2, C8orf48, BANK1, CD19, NRARP, CCDC9B, SORBS2, COL18A1, SHANK3, RCN3, FBXL7, ARHGAP24, TFEB, CARD10,
RP11-420L9.2, KAT2A, CRIP2, NOVA2, TRIP6, NID1, RAB5C, CRIM1, ZFPL1, RPS6KA2, PROCR, RP11-407N8.4, SLC15A3, NDRG4, ZNF768, CD9, MGLL, GALNTL6, GNG12, MANSC1, RP11-111F5.2, PSMD4P1, GPX1, ZNF467, C3orf36,
CHMP4B, HOXD1, DAB2, PTX3, FAM171A1, RAB13, DIRAS3, FAAP20, HOXD9, PVR, NT5E, GRAPL, DDAH1, GADD45GIP1, IFNGR2, SEMA3F, TM4SF18, EIF2S2P3, SHB, RPS6KA4, VN1R110P, HSPG2, TMEM31, PLXNA2, NEK3,
EPHA2, ASAP1, ADAM15, PRRG1, TRIM47, NT5C, ZNF521, ARMCX1, SSTR1, AC115115.4, EMID1, SPNS2, TCEAL9, TRIR, PGLS, MIER2, PTP4A2P1, SEPTIN10, POLR3G, NACAP8, TNFRSF13B, GSTA4, MSRA, ADAMTS7, TBC1D3K,
ANO4, RP11-436H11.1, CLIP2, C1QTNF4, GNG7, EFEMP1, RPL12P14, FLRT2, FKBP1A, RP11-322E11.6, RPL39P18, HOXD10, GPX4, BLK, SULF2, FAM120A, AC110615.1, GPR4, COX6A1P2, HES4, SHE, TSLIG3A, S100A3, NKAPL, EXOC3L1,
WASF1, NOTCH4, RPP25, RAC1, PGF, TIMM44, APP, CDH13, PAIP1, CYYR1, ENTR1, PTMS, DNASE1L1, CLTB, RNF141, MT-ND5, TNFSF18, NPM1P25, IGLV3-24, ABI3BP, TCF7L1, BMP6, TEAD2, LSM7, MAPK3
